TNPO3
Homo sapiens, miEAA, NPInter mature

microRNAs (62):
hsa-miR-100-3p hsa-miR-1236-3p hsa-miR-1257 hsa-miR-125a-3p hsa-miR-126-3p hsa-miR-1260a hsa-miR-1260b hsa-miR-1264 hsa-miR-129-1-3p hsa-miR-129-2-3p hsa-miR-1301-3p hsa-miR-141-3p hsa-miR-148a-3p hsa-miR-148b-3p hsa-miR-149-3p hsa-miR-15b-5p hsa-miR-16-1-3p hsa-miR-188-3p hsa-miR-1972 hsa-miR-205-3p hsa-miR-210-3p hsa-miR-211-5p hsa-miR-223-3p hsa-miR-27a-3p hsa-miR-27b-3p
hsa-miR-297 hsa-miR-29a-3p hsa-miR-29b-1-5p hsa-miR-29b-2-5p hsa-miR-302a-3p hsa-miR-30a-3p hsa-miR-30b-3p hsa-miR-30c-1-3p hsa-miR-30d-3p hsa-miR-30e-3p hsa-miR-3163 hsa-miR-3168 hsa-miR-3182 hsa-miR-335-3p hsa-miR-33a-3p hsa-miR-342-3p hsa-miR-4267 hsa-miR-4269 hsa-miR-4277 hsa-miR-4282 hsa-miR-4286 hsa-miR-452-3p hsa-miR-501-3p hsa-miR-516a-3p hsa-miR-516b-3p
hsa-miR-517b-3p hsa-miR-532-3p hsa-miR-548l hsa-miR-548n hsa-miR-557 hsa-miR-579-3p hsa-miR-592 hsa-miR-646 hsa-miR-873-5p hsa-miR-924 hsa-miR-937-3p hsa-miR-944
